Organism: Homo sapiens
Source: Enrichr library PFOCR Pathways 2023
Set type: genes read from a pathway figure of a published paper
Resource: https://pfocr.wikipathways.org/

Genes (10):
RSAD2 IFIT2 IL6 MX1 IFIT3 GBP1 IFIT3B ISG15 CXCL10 OASL

Gene list: PMC6367888 F6
Study: PMC6367888
